Organism: Mus musculus
Source: Alliance of Genome Resources curated wild-type expression
Aspect: anatomical structure

Genes expressed here (28):
- Bcl2 (B cell leukemia/lymphoma 2): (TS21, immunohistochemistry) PMID:10075839; (TS20, immunohistochemistry) PMID:10075839
- Boc (BOC cell adhesion associated, oncogene regulated): (TS20, knock-in reporter) PMID:36265686
- Cdon (cell adhesion associated, oncogene regulated): (TS20, knock-in reporter) PMID:36265686
- Col2a1 (collagen, type II, alpha 1): (TS20, RNA in situ) PMID:29729398; (TS20, RNA in situ) PMID:11850178; 4 more
- Dcx (doublecortin): (TS21, knock-in reporter) PMID:21162077
- Fgf12 (fibroblast growth factor 12): (TS20, RNA in situ) PMID:9232594
- Fgf9 (fibroblast growth factor 9): (TS20, RNA in situ) PMID:10571691
- Gas1 (growth arrest specific 1): (TS20, knock-in reporter) PMID:36265686
- Gli1 (GLI-Kruppel family member GLI1): (TS20, RNA in situ) PMID:11850178; (TS20, RNA in situ) PMID:9486541; 1 more
- Hoxd13 (homeobox D13): (TS20, RNA in situ) PMID:33497014
- Igf1r (insulin-like growth factor I receptor): (TS20, RNA in situ) PMID:9685224
- Ihh (Indian hedgehog): (TS20, RNA in situ) PMID:9486541; (TS21, RNA in situ) PMID:11572986
- Irx1 (Iroquois homeobox 1): (TS20, RNA in situ) PMID:11520674
- Irx2 (Iroquois homeobox 2): (TS20, RNA in situ) PMID:11520674
- Met (met proto-oncogene, receptor tyrosine kinase): (TS20, RNA in situ) PMID:11061428
- Ndrg2 (N-myc downstream regulated gene 2): (TS20, RNA in situ) PMID:10581191
- Nog (noggin): (TS21, RNA in situ) PMID:11850178
- Osr2 (odd-skipped related 2): (TS20, RNA in situ) PMID:16554187
- Ptch1 (patched 1): (TS20, RNA in situ) PMID:11118883; (TS21, RNA in situ) PMID:11572986
- Robo1 (roundabout guidance receptor 1): (TS21, RNA in situ) PMID:33347679
- Robo2 (roundabout guidance receptor 2): (TS21, RNA in situ) PMID:33347679
- Sema3a (sema domain, immunoglobulin domain (Ig), short basic domain, secreted, (semaphorin) 3A): (TS21, knock-in reporter) PMID:9331345
- Smad1 (SMAD family member 1): (TS21, immunohistochemistry) PMID:33217406; (TS20, immunohistochemistry) PMID:33217406
- Smad5 (SMAD family member 5): (TS21, immunohistochemistry) PMID:33217406; (TS20, immunohistochemistry) PMID:33217406
- Sox9 (SRY (sex determining region Y)-box 9): (TS21, RNA in situ) PMID:19383632; (TS20, RNA in situ) PMID:26685160; 1 more
- Tbx2 (T-box 2): (TS20, RNA in situ) PMID:23633963
- Wif1 (Wnt inhibitory factor 1): (TS21, RNA in situ) PMID:19185060
- Wnt11 (WNT family member 11): (TS21, RNA in situ) PMID:19185060; (TS21, RNA in situ) PMID:7547479

Further genes annotated to more specific terms (22):
- 9530018H14Rik (RIKEN cDNA 9530018H14 gene)
- Bmp2 (bone morphogenetic protein 2)
- Bmp4 (bone morphogenetic protein 4)
- Bmp6 (bone morphogenetic protein 6)
- Bmp7 (bone morphogenetic protein 7)
- Cpxm1 (carboxypeptidase X, M14 family member 1)
- Cyp26b1 (cytochrome P450, family 26, subfamily b, polypeptide 1)
- Extl1 (exostosin-like glycosyltransferase 1)
- Gdf5 (growth differentiation factor 5)
- Gli2 (GLI-Kruppel family member GLI2)
- Igf2 (insulin-like growth factor 2)
- Igfbp5 (insulin-like growth factor binding protein 5)
- Papss2 (3'-phosphoadenosine 5'-phosphosulfate synthase 2)
- Rara (retinoic acid receptor, alpha)
- Rarg (retinoic acid receptor, gamma)
- Runx2 (runt related transcription factor 2)
- Runx3 (runt related transcription factor 3)
- Spred2 (sprouty-related EVH1 domain containing 2)
- Stc1 (stanniocalcin 1)
- Tcf7l2 (transcription factor 7 like 2, T cell specific, HMG box)
- Wnt5a (WNT family member 5A)
- Wnt5b (WNT family member 5B)

Structure: hand pre-cartilage condensation
Identifier: EMAPA:32629
Parent terms: is a forelimb pre-cartilage condensation; part of hand mesenchyme
Child terms with annotated genes: carpus pre-cartilage condensation (12); forelimb digit pre-cartilage condensation (25)
